Organism: Mus musculus
Source: TFLink, small- and large-scale evidence (part 4 of 4)

Targets, continued:
Zfp92, Mitd1, Ylpm1, Arhgef10, Dbil5, D330020A13Rik, Slc35b4, Herpud1, Manba, Thop1, Nfe2l2, Slc26a11, Kpna6, Gps2, Lgi4, Ahsa2, Fgd4, Pvalb, Rnf32, Zfp819, Arap2, Dctn6, Soat1, Trim14, Ndufb11b,
Babam2, Pgap6, Ehbp1, Rpl12, Cerk, G3bp2, Cbl, Nfxl1, Pcnp, Ypel1, Prr5l, Klk8, Mfsd6, Plekha6, Rab44, Gnpat, Tomm5, Zic5, Calu, Hs6st3, Eral1, Hspa5, Mgarp, Klf9, Acadvl,
Tmem62, Dusp14, Hpf1, Zeb1, Cimap2, Ints1, Prdm2, Cystm1, Zfp511, Srrt, Tmem70, Cdpf1, Crocc2, Slc14a1, Dnaaf5, Hs6st2, Tmem167, Ntrk2, Nckap1, Gcsh, Slc6a7, Zdhhc24, Tmod3, Rai2, Tmem198,
Selenoi, Pla2g12b, Dusp2, Pdp1, Ddx55, Shisa9, Atxn10, Zfp276, Poll, Fau, Ppm1j, Usp27x, Syt13, Tasor, Mtnr1b, Fam135a, Spag16, E2f6, Gm5447, Tmem60, Prpf19, Enkd1, Iba57, Nat8f1, Cnot12,
Zscan25, Alkal1, Ttl, Nde1, Dock10, Hsp90aa1, Copa, Prrt4, Hdac4, Lclat1, Nfatc3, Pitx1, Gstk1, Phtf2, Aldh1a2, Xpo7, Sfswap, Purb, Psmg3, Klc3, Wscd1, Cnep1r1, Chst15, Kcne5, Zfp30,
Hmgn5, Myo5b, Dcst1, Acan, Mras, Angptl8, Mnt, Uqcr10, Eci2, S1pr1, Git1, Trpc4, Abhd14b, Lrfn1, Drc11l, Spata13, Gria4, Tubgcp4, Rnf126, Sptb, Cdk6, Slc25a28, Rbms1, Id2, Pnldc1,
Olfml2a, Spg11, Ndufs6, Fam221b, Catsper2, Tgfb1i1, Parp3, Sox21, Wbp1, Tent2, Eya1, Ubiad1, Fzd10, Mrps18c, Tsnaxip1, Stmn1, Lsm6, Fam167b, Sel1l, Fbxl5, T, Hadha, Pcdh17, Kbtbd6, Kdm1a,
3110001I22Rik, Sertad4, Nfs1, L3hypdh, Akr1b10, Mex3d, Rdh5, Or52n4, Acvr1, Iqsec3, Eif4a2, Mpnd, Sec14l5, Taf10, Tmem97, B4galnt1, Vcpip1, Lrrk1, Arg1, Tmed3, Kctd7, Defb42, Ash2l, Ap4e1, Ptpn9,
Htr1b, Ankrd35, Kcnj2, Eme2, Pou4f1, Abcc3, Zfr2, Alkbh2, Pam, Rdm1, Hgfac, Dpp8, Acadsb, Niban3, Gemin7, Eif2ak3, S1pr3, Polrmt, Pgp, Frzb, Shc2, Tnfaip8, Parp4, Pcdhgc3, Pou6f2,
Tspan14, Tmem179, Hlf, Eml4, Lama2, Slc41a1, Crygn, Polh, Mtln, Bst1, Rmdn2, Kcna1, Cimip3, Dop1a, H2bc4, Ccnf, Myo19, Zfp853, Gpr176, Cggbp1, Stx16, Zfp961, Gm20695, Neu3, Mrps26,
Lsm14a, Eef2, Lancl1, Neu2, Etnk1, Tmem127, Mtmr9, Odc1, Hspa12b, Fam111a, Tecpr1, Adcy2, Wwp2, Tbc1d10a, Chst12, Gm3164, Sybu, Wdcp, Vegfb, Patl2, Bud13, Snrpn, Prdm10, Sft2d1, Ip6k1,
Stil, Mylk, Sh3bp5l, Cd248, Nmt2, Luzp1, Acot1, Mrps9, Epb41l4b, Rps15, Nop14, Adgrb3, Myl12a, Srp14, Hpgd, Edn3, Smarca5, Csrp2, Bend3, Gm13090, Lrrc36, Asic4, Evpl, Sec23a, Alkbh4,
Dvl2, Slc38a3, Zbtb40, Rnf169, Trim27, Taok2, Chadl, Srek1ip1, Ubl4a, Lmo4, Lrrc28, Npas1, Tbc1d4, 4930503L19Rik, Myh14, Stmn4, Pycr2, Rspo4, Fam220a, Tacc3, Tgtp2, Pacrg, Cbfa2t2, BC049762, Gspt1,
Ak4, Slc6a3, Gabrr1, Vax1, Ubxn2a, Mmp14, Htra2, Psapl1, Ivns1abp, Gls2, Uchl5, Lsm1, Usp13, Zkscan1, Il16, Sphk1, Ngb, Srpk3, Calcrl, Nsg1, Gemin4, Thap2, Rpf1, Mest, Dync2h1,
Mxd4, Eif3j1, Wrap53, Atp2c1, Ergic3, Ypel5, Pcdha11, Micu2, Slc16a10, Nudt13, Scarf2, Syt15, Btbd7, Spdef, Timmdc1, Farsa, Fam114a2, Kdm5c, Mapk11, Fbxo28, Ccdc9, Aldh1l1, Sptlc2, Pygo1, Arel1,
Wasl, Ly6k, Gpsm2, Nubp1, Sardh, Ficd, Iffo2, Calm1, Ttc34, Stk35, Dcun1d4, Tmc7, Krt15, Tbcc, Col6a2, Chn1, Krtap2-20, Abhd17b, Zfand2a, Rad23a, Kctd1, Arhgap22, Elmo1, Nalf2, Slc35a5,
Ddx18, Drg1, Taf15, Etfdh, Pmm1, Traf6, Trp53rka, Abraxas2, Wdr18, Armc10, Phpt1, 3110082J24Rik, Nubpl, Celsr2, Osbpl7, Pdcd5, Cep250, Pole, Mpst, Hipk1, Farp1, Samd5, Csnk1a1, Gtf2f2, Vps37d,
Itpr1, Aida, Col19a1, Trmt9b, Zbtb33, Arid3b, Mapre2, Tfam, Fam149a, Cc2d1a, Ndufs2, Bhlha9, Cfap74, Coq9, Ptx3, Grik5, Slit1, Pus1, Pmpca, Zfp106, Ing5, Fis1, Zfp1, Tmem143, Rabl3,
Ercc6l2, Ptpn14, Tor1aip1, Tbca, Edaradd, Inf2, Ssbp3, Fancm, Arhgap42, Ctnna2, Mfsd8, Tatdn1, Cox15, Fbrsl1, Trim39, Pelp1, Elf2, Axin2, Spag4, Mbd2, Kctd17, Col25a1, Crhr1, Cadm2, Ror1,
Btbd18, Noc2l, Polr3d, L1td1, Zswim1, Tspan31, Tti1, Tbx21, Nop58, Lsm7, Gm6658, Abcg4, Smc4, Prpf6, Ca14, Mis12, Hhatl, Foxe3, Arih1, P4htm, Leng8, Egln1, Ablim2, Prss44, Medag,
Mynn, Rogdi, Nif3l1, Eng, Rpl36, Afap1, Rnf5, Sult4a1, Cwc15, Wdr73, Masp1, Mocs2, Fgf8, Gpat3, Dazap1, Cyth3, Ribc2, Cfap46, Cxadr, Dcp2, Shank2, Ttyh2, Vangl1, Arhgap29, Acbd6,
Exosc10, Atp6v0b, Brix1, Polr1h, Tmem256, Shisal1, Tbc1d19, Dnajc8, Pou2f1, Nufip1, Evl, Hexd, Fgf9, Rcor1, Tuba1c, Sirt6, Uba7, Lrsam1, Eef1akmt4, Zfp575, Nudcd2, Ccl27a, Jdp2, Slitrk5, Bpifb3,
Dusp4, Mif, Sertad1, Lyzl4, Hpca, Cyb561d2, Necap1, Supt20, Myo9a, Cenpx, Syt2, Spi1, Letmd1, Ubfd1, Mylk3, Ptprn, Smox, Snrpg, Fhdc1, Dmpk, Efs, Tjp1, Cd59a, St14, Glt8d2,
Hddc3, Ppp1r13l, Ubc, Qdpr, Lrrc43, Kcnj11, Synpo, Pcyox1, Donson, Ccr4, Zbed4, Smim24, Ebag9, Cpm, Fer1l5, Eml3, Abcg1, Nos1ap, Atp12a, Rsl24d1, Ubxn2b, Ebf4, Dis3l, Cldn7, Ido2,
Pth2r, Schip1, Dscam, Rita1, Nicol1, Itpkb, Sox13, Col4a4, Ivd, Snx13, Gcgr, Sh3bgrl2, Fbxo6, Erich6, Glb1l, Kif12, Mks1, Zbtb44, Garin5a, Tcf3, Mcm3ap, Spa17, Malt1, Caskin1, Mlec,
Erbin, Clk4, Pi4k2b, Cfap36, Zfp260, Exoc3l2, Clip2, Dennd1a, Nucb2, Ank, Lxn, Eya3, Hivep2, Drg2, Copg1, Ampd3, Strip1, Itgav, Tarbp1, Arhgef5, Cep112, Arf5, Gorasp1, Saysd1, Slc35g1,
Rnf166, Trim47, Exoc6, Syne4, Plekhm3, Erp44, Gprasp3, Ggta1, Rad23b, Dnase2a, Med8, Prdx5, Pros1, Fam72a, Trbj2-7, Agfg1, Tnfsfm13, Rpl13, Ctr9, Cttnbp2, Klk5, Spata22, Slc36a1, Zfp729b, Zfp3,
Pld6, Spr, Inpp4a, Nipbl, Ccdc191, Lipo3, Ldhb, Slc6a5, Tmcc1, Med30, Grb10, Gm29427, Cnnm3, Sumo1, Sertad2, Sun1, Trio, Fam8a1, Kif26b, Gas2, P2rx5, Inava, Cep131, Cysrt1, Pkdrej,
Scd4, Inpp5b, Kpna1, Aldh5a1, Exo5, Blmh, Gtf2h1, Angpt4, Gprc5b, Ncoa2, Tbc1d31, Vgll4, H2ac8, Gm21863, Nudt21, Cs, Eps8, Rpl9, Ybx1, Krt81, Rab4a, Zdhhc7, Pgap4, Dido1, Pcnx1,
Slc15a4, Clcn6, Plekhm1, Tmem39a, Mrpl1, Bmyc, Tenm2, Tmem80, Prrg1, Prr5, Cops3, Apoc2, Ndrg3, Armcx4, Socs3, Wdr31, Serinc2, Igf2, Amn1, Orc5, Grin3b, Taf7, Cacnb2, Snrpd2, Ankrd13a,
Akip1, Lmf1, Tmem223, Rps6ka1, Dpy19l4, Uba5, Ccne2, Shkbp1, Smim7, Cep170, Clip1, Elavl2, Ssmem1, Fbxo32, Amt, Vpreb1a, Macir, Ncbp2as2, Tm9sf1, Tm6sf1, B4galt6, Cacul1, Casc3, Adprs, Arfgap1,
Sec11c, Fbxo45, Tbl2, Tmcc2, Sumo2, Zap70, Frmd8, Nptn, Cpxm1, Fbln1, Lipe, Umad1, Tesc, Mxd1, Nyap1, Ccn5, Ramp3, Tmem175, Gla, Eno3, C730034F03Rik, Cyb5r2, Dennd11, Fmnl1, Ddx56,
Dad1, Phactr4, Golt1a, Impa1, Slc4a8, Gm20458, Gart, Eif4a3l1, Optn, Cntn2, Eef1e1, Cluh, Rnf220, Scn5a, Nek4, Ncs1, Fbxl17, Foxl2, Slc8b1, Heatr3, Bmpr1b, Lyl1, Aym1, Kcnab3, Kif1c,
Wbp2nl, Ereg, Rassf5, Gscdt, Slc6a2, Riok2, Wdr3, Cd74, Nr2c2ap, Selenof, Bax, Fetub, Myo6, Smad7, Ppp2ca, Zfp874b, Ywhaz, Prickle4, Tmem132a, Dock3, Cabp1, Exoc7, Faap20, Chmp2a, Adam3,
Pak4, Pf4, Ifrd1, Gars1, Itga11, Klhdc2, Tcam1, Pbx3, Tdrd12, Pglyrp1, Ash1l, Tsga10ip, Itgal, 4933427D06Rik, Rere, Utp4, Adnp, Vps41, Cnpy3, Tagln, Sh2b1, Smpd1, Pigx, Acp5, Eif4g3,
Eaf1, Acp7, Epn1, Pacs2, Xirp1, Pde7a, Arhgef40, Cdc123, Siah1a, Klhl2, Ankmy2, Cracdl, Atxn2l, Nxpe3, Ucp2, Afg2a, Slc6a20a, Ecel1, Plcd1, Erp29, Rbmxl2, Ube2q1, Ptms, Irx2, Cox10,
Mc5r, Rfx3, Cr2, Mdfic, Spout1, Mpc1, Magi1, Gpr137, Prss12, Wdtc1, Sgpp2, Spdl1, Bccip, Sh3bp4, Tpk1, Mindy3, Pno1, Crot, Slc12a4, Gnl3l, Crlf1, Cryge, Naa15, Mob3a, Tcf12,
Rhebl1, F5, Znfx1, Rcn1, D030025P21Rik, Phc2, Mrps17, Tbcb, Kbtbd12, Rbpms2, Snrnp48, Rnf214, Grk5, Oaz1, Erfe, Brf2, Rps6kb1, St8sia6, Tcl1, Med1, Eif1b, Cabyr, Fgf21, Hpse, Ndufa13,
Gak, Astn1, Nsun7, Vwa7, Crcp, Podn, Eif3l, Hbegf, Tsen54, Pjvk, Ice1, Rnf216, Lancl2, Gm10762, Radil, Bnc1, Rwdd3, Dennd6b, Kcna2, Nmi, Klf2, Ccdc14, Ano1, Hhex, Lpl,
Mrpl47, Kirrel1, Scfd1, Pld3, Klhdc4, Ednrb, Hey2, Atxn7l3b, Pinx1, Skap1, Adgra2, Elp4, Ndufaf8, Rd3, Rps24, Ms4a6d, Elapor2, Adgrg2, Cyp46a1, Cutc, Hid1, Bhlha15, Coq10b, Cdkn2d, Lsm10,
Acad11, Parp10, Mms22l, Tpd52, Snx5, Rhpn2, Hirip3, Olig2, Set, Mul1, Slc15a1, Rhcg, Cebpz, Cdkl3, Rtel1, Ttll13, Zfp365, Nup54, Engase, Rcc2, Fbxl14, Stimate, Zfp503, Uspl1, Arpp19,
Rcn3, Ndufaf7, Zfp879, Lars2, Rph3al, Tbc1d24, Rabep2, Suds3, Rbl1, Htr7, Perp, Klf13, Rps16, Sct, Rab7, Agl, Gfer, Inip, Dclk1, Trim65, Tmeff2, Mmp11, Efcab6, Ube2b, Lpar5,
Pde1c, Mrpl42, Ncaph, Sh3bgrl3, Etfbkmt, Mrpl32, Rasgrp1, Prrt1, Scfd2, Helz, Tmem54, Tbx18, Iqsec1, Flywch2, Cep192, Nup43, Tube1, Dnajc19, Krt13, B4galt7, Dync1i2, Cklf, Uqcrb, Zfp865, Fas,
Rtraf, Chmp6, Stag1, Peg3, Zrsr2-ps1, Med12l, Washc1, Rpp21, Cnnm4, Ccdc149, Arl3, Fkbp9, Gatd3a, Adprhl1, H2-T27, Ppp1r3c, Apob, Adgrl2, Nhlrc1, Slc29a1, Cd59b, Man1c1, Noc4l, Fam131c, Ubxn7,
Rho, Tbc1d25, Hspa2, Foxa1, Dusp13, Zbtb5, Zdhhc6, Nfkb1, Gdpd1, Gtpbp10, Zdhhc17, Pcgf5, Zfp398, Pign, Rnf123, Mei4, Ift80, Epb41l4a, Cpne6, Fibp, Rab32, Cimip5, Ppara, Sypl1, Sdcbp,
Irf6, Sox8, Tomm6, Ppp1r2, Igf1r, Zfp638, Adm2, Slc30a3, Zfp462, Ddx19a, Nfkbia, Slc16a9, Lzts3, Cab39, Pgls, Rrbp1, Pth1r, Kdm4b, Pfn2, Polg2, Ccdc6, Cntd1, Pdcd4, Prss40, Itgb2,
Hspb2, 2410002F23Rik, Il27ra, Ak2, Prrg3, Gnpda1, Mapre1, Ttll3, Xxylt1, Adcy9, Tenm3, Nelfb, Kctd9, H2bc1, Hs1bp3, Ca8, Ubox5, Ap3b2, Pon3, Nog, Rbm5, Septin10, Kctd5, Atp5mj, Usp20,
Nfe2l1, Marchf11, Cyp1a2, Gemin5, Tyk2, Cul9, Nmnat1, Ppcs, Fam76b, Prrt1b, Atad2b, Tm2d2, Gm20449, Trpm3, Cables2, Ccnyl1, Phxr2, Cpeb3, Pip4p1, Kctd21, Cdcp1, Glp1r, Washc2, Slbp, Rbm11,
Sqor, Atp6v1d, Gng7, Tox3, Mcc, Pnp, Snu13, Grk4, Celf4, Dusp19, Pik3c2b, Ric8a, Alg12, Pdlim2, Cib2, Slc47a1, Esrrg, Irf2, Nipa2, Birc6, Slc16a11, Pitpnm3, Hmg20a, Shcbp1l, Fam89a,
Cdk5r2, Upk3bl, Zbtb20, Gm10840, Washc3, Sft2d2, Arnt, Dcaf17, Zc3h7a, Lcor, Polr3b, Fsip1, Fyco1, Pkia, Mmaa, Fam193a, Gli2, Lzic, Gm11168, Scarb1, Slc30a2, Hes1, Hyls1, Reep2, Hint3,
Wdr35, Nrf1, Oxct2a, Socs6, Gsk3b, Edc4, Foxo3, Smim29, S100a10, Pygl, Dbr1, Tiprl, Ndufa8, Carmil1, Wfikkn2, Atg9a, Pla2g3, Qki, Ptpa, Pxylp1, Pank3, Uso1, Tnfsf11, Tbc1d22b, Grm8,
Zfp146, Dapl1, Pla1a, Herc6, Foxk2, Slc27a3, Lmo2, Ezh2, Efl1, Uqcrc2, Cyb5a, Kbtbd11, Mettl25, Prdm13, Npdc1, Srd5a3, Ipo5, Cimip2c, Elmo2, Tor1a, Chchd3, Rwdd2b, Ldah, Luzp2, Plaat3,
Pls3, Hspa8, Gata4, Rdh10, Invs, Psd3, Prrc1, 4930553M12Rik, Azin2, Slc35d2, Ctso, C1ql1, Gpr149, Fkrp, Etf1, Dnajc14, Prss42, Dctn4, Ghitm, Zfp606, Sox6, Gpr155, Lgals3bp, Itpripl1, Tmem168,
Pcmtd1, Zc2hc1a, Arsj, Slc25a42, Tmem160, Spef1, Fgf11, Cast, Man1b1, Mettl25b, Kcnip3, Arf3, Mgat4a, Crebrf, Mcm8, Ocstamp, Fchsd1, H2-K1, Ppp2r2d, Tbx1, Krit1, Lig1, Fcer1g, Golm2, Dhrs11,
Epg5, Polr2j, Ptgdr2, Mcph1, Bcas1, Ptch2, Mrpl38, Sstr1, Nr2f2, Cntnap4, Iqgap3, Ndst3, Cxcl2, Atp5mc3, Hnrnpf, Lrrtm1, H3-3a, Luc7l2, Ndufs8, Chpf2, Bahcc1, Cimip2b, Slc52a2, Ubr7, Zfp804b,
Slc5a3, Acbd4, Megf10, Mindy2, Gpr27, Zfp395, Btbd16, Nup93, Cep41, Anxa11, Nsl1, Bivm, Hells, Jun, Lman1, Sidt2, Josd1, Lin7b, Sphkap, Nat14, Klf17, Eva1c, Cys1, Piga, Dnajc15,
Ggn, Cep164, Cisd3, Tmem132b, Bud23, Timm44, Nol11, Mlxip, Snx27, Rnf167, Shpk, Slc28a1, Zfp712, R3hdm1, Abhd6, Galnt18, Asap3, Kiz, Cpne9, Dtx1, Slc38a6, Tmem67, Elmod2, Cd9, Rev1,
Ikbkg, Atrnl1, Ggnbp2, Cnppd1, Lamtor5, Lamb3, Cdkn2a, Mgll, Zfp637, Hs3st6, Fbxw9, Sec61a1, Sh3bp1, Chrm3, Odad2, Ntmt1, Zfp24, Dnmt3l, Mettl28, Gpx7, Ncdn, Slc24a3, Clstn3, U2surp, Skil,
Msantd3, Grip1, Zfp664, Slc4a11, Trmt5, Cdca7, Morn4, Zkscan16, Fam178b, Rab24, Prom2, Plod1, Capn2, Mgst1, Galnt12, Sulf2, Wars2, Ilk, Def8, Efna5, Pdss2, Nanos1, Tpmt, Nsd2, Cul4b,
H2-Ab1, Btbd3, Mpzl1, Ulk2, Nmu, Cldn23, Shc3, Pip4k2a, Plcb1, Nckap5, Aplf, Gm6034, Aqp11, Trim44, Il1rap, Dnm2, Hdac10, Tbk1, Usp22, Nphs2, Adam32, H2-T13, Rgcc, Zbtb11, Tmem87b,
Nrn1l, Ptges3l, Cyb5d2, Nek8, Cept1, Sertm1, Igfbp2, Prkcq, Cobll1, Chst13, Zdhhc16, Fgd3, Brap, Mapt, Cul3, Ark2n, Hspbap1, Wwp1, Rhbdl1, D430019H16Rik, Crygd, Mmel1, Plpp2, Pla2g12a, Kdm4c,
Ntsr1, C1galt1c1, Rpl37, Syt16, Ppm1d, Ndufb2, Wdr41, Sesn1, Stx18, Snx29, Pik3r2, Tnni3, Oxsm, Stxbp5, Gins2, Rnf141, S100a6, Sarnp, Cactin, Mrps35, R3hdm4, Cep170b, Ift22, Ttk, Tmem165,
Samd10, Pias2, Prox1, Tmem138, Zbtb38, Raph1, Nucleolin, Atp6ap1, Kti12, Mrpl55, Aig1, Haus1, Rps21, Chd8, Pwwp2a, Bean1, Osgep, Dock11, Rps12, Rasa1, Fbxw2, Plcb3, Prkg1, Ddx20, Itih1,
Lpin3, Arpc5, H2-T25, Myl6, Ccdc120, Actr5, Gm10643, Unc50, Itprid2, Tbc1d30, Ppp2r5d, Cyb5r1, Ybx2, Nckipsd, Psme2, Chd2, Ntm, B3glct, Ankrd45, Acta1, Nr3c2, Entpd8, Dtwd2, Naa20, Tada2b,
Tmbim1, Prrt2, Acbd7, Uhrf2, R3hcc1, Nkiras1, Igf2r, Ankle2, Meiob, Spdya, Cfap126, Mageb3, Trappc8, Dlk1, Large1, Marcks, Tril, Tulp4, 4933424G06Rik, Wdr13, Sgo2b, Slc5a6, Ehhadh, Cdh22, Ssr3,
Cidea, Nphp4, Gja3, Snapc4, Mtfr1, N4bp2l2, Rnf10, Plcl2, Caln1, Rassf10, Gdf7, Polk, Taco1, Tnrc6c, Usp42, Srsf4, Atp1b1, Tek, Pcnx4, Tcta, Slc39a7, Vav1, H1f10, Glo1, Adgra1,
Pcolce, Entrep2, Irak1, Rfesd, Map3k1, Psap, Scrn3, Rrp7a, Ano10, Smn1, Paip2, Riok3, Ewsr1, Mal, Hsd17b11, Actr1a, Aagab, Kif17, Tmub1, Tec, Ddr1, Fam222a, Rab9b, Qrfpr, Gm20662,
Iffo1, Bbc3, Nhlrc3, Morc3, Spata6, Slc6a15, Map3k3, Pom121l2, Mt-Cyb, Acot13, Hnrnpa0, Styk1, Tex22, Actn3, Rnf14, Supt4a, Prkab1, Cnksr1, Cldn22, Ep300, Plod2, Ndufab1, Hnrnpm, Lysmd3, Srcap,
Ss18l1, Fam98b, Sack1g, Ndufs1, Map4k2, Marchf7, Slc16a6, Pitpnb, Nqo1, Susd5, Col23a1, Ggct, Ascc3, Snhg11, Dynlt2b, Larp7, Hmgcs1, Gdpd3, Pwwp3a, Pmm2, Plaa, P4ha1, Derl2, 1700056E22Rik, Nr2e1,
Stpg1, Sema4a, Cul2, Ppie, Kcng1, Slc25a22, Rbm47, Cyb561d1, Amotl1, Snrpd3, Rnaseh2c, Ppp4c, Gm27021, Spats2, Stim2, Igsf8, Irs2, Zfp282, Erc2, Fam209, Tac1, Lrrc4b, Nsmce2, Taldo1, Zfp346,
Lrrc8b, Pcna, Bpgm, Dazl, Cops9, Lrp12, Slc39a3, Zfp472, Sap30l, Rwdd1, Nt5el, Tomm70a, Rundc3a, Ago2, Rela, Pmpcb, Elp1, Rmnd1, Hacd3, Zfp341, Pcdha4b, Nradd, Rnf212, Galk1, Gsc2,
Dmrtb1, Setd6, Actl6a, Pes1, Scg5, Slc25a27, Mex3c, Clstn1, Trnau1ap, Hus1, Irak3, Adra1a, Ninl, Icmt, Nectin4, Akain1, Tymp, Trp53inp2, Trub2, Fra10ac1, Taf11, Zbtb21, Stradb, Ccdc71, Serinc5,
Myo15b, Alms1, Gpr12, Psmd14, Psmd12, Rps13, Adamts4, Sub1, Pgap1, Aadat, Lrrc23, Gpc6, Crabp1, Ccne1, Pbld1, Kif5b, Zbtb8b, Cpne2, Ccdc24, Zfp940, Bltp1, Slc30a6, C1rb, Atp5mc2, Gtf2f1,
Hdac7, Akirin1, Ing3, Syne2, Zdhhc18, Dph5, Cdca8, Dgat2, Usp53, Catsperz, Tbc1d8b, Gdf1, Smpd3, Zfp612, Tmem9, Plekhf1, H2ac23, Taf1d, Zfp37, Chchd7, Taf1c, Rgl3, Ttll4, Ccdc122, Cbln2,
Tmem42, Slc4a4, Fam227a, Phkg1, Prkcd, Krt34, Bzw2, Slc27a6, Zfand5, Zfp943, Ankrd17, Ago4, Clgn, Efhd2, Rangap1, Gosr2, Dcaf11, Bbs1, Hbs1l, Tmem263, Chaf1b, Gpn3, Dcps, Golm1, Osr2,
Ipo4, Slc23a4, Atf1, Mzf1, B3galt4, Abca17, Hormad1, Cdh15, Smyd4, Rhobtb3, Sema6a, Tnfrsf19, Dbn1, Ica1, Magi2, Cox16, Casp6, Plp2, Calr3, Bag4, Plcd3, Nxph2, Fgf20, Gm21992, Slc40a1,
Dcaf7, Syt10, Asxl2, Tunar, 8030441M13Rik, Slc25a25, Lrfn2, Socs7, Wdhd1, Paqr8, Rai1, Pgpep1l, Cda, Rnft2, Lrp6, Idh2, Gbf1, Tbc1d32, Mtss1, Zfp1006, Ginm1, Tiparp, Xkr6, Camk1, Gria2,
Ssx2ip, Adad2, Cfap52, C130032M10Rik, Psen1, Baz2a, Lrch2, Pstpip2, Wtap, Kcnh3, Tsen34, Rer1, Ccdc69, Mga, Gemin8, Cyp1b1, Wnt16, Bcor, Gmpr2, Ufsp1, Lpar3, Ankrd63, Akirin2, Csgalnact1, Pum2,
Cd2ap, Psma2, Slc7a6os, Trp53bp2, Gm20422, Tmem196, Csk, Mrps6, Tbc1d10b, Mpp3, Steap2, Krr1, Rad51ap1, Zmym6, Hnrnpu, Rpl7l1, Fto, Kank1, Ythdf1, Txndc17, Kiaa0100, Ptrh2, Asb2, Rtl5, Abhd3,
Slc4a1ap, Azi2, Ppp1r1b, Dlgap2, Rph3a, Grb7, Mkln1, Xylt2, Mrpl37, Anapc4, Fam171a1, Srpra, Qrfp, Katna1, 9430015G10Rik, Fmr1, Mdc1, Faim, Casp2, Col9a3, Reep3, Cnpy2, Pik3r5, Ssh3, Jpt2,
Prkcg, H2ac6, Chrna10, Esrp2, Zfp750, Apba2, Rcor3, Pdpk1, Sdhb, Popdc3, Zmiz1, Htr3a, Camkv, Ahctf1, Smarcd1, Rasal2, Ube2d2a, Med26, Dtnbp1, Rpa3, Ube2a, Casp9, Ap3b1, Rps6ka3, Adamts18,
Msi1, Gtf2i, Sptan1, Cpap, Gucy1a2, Supt3, Ttc21b, Nemp1, Rex1bd, Sfi1, Nap1l5, Gm28557, Rrp1b, Gpaa1, Myo3a, Klf15, Mprip, Gorasp2, Yeats4, Prss21, Vamp1, Efna3, Chac1, Ppic, Zfp709,
Hcrtr2, Supt5, Thy1, Odaph, Fyb1, Zfp770, Lta4h, Phf21b, A330017A19Rik, Prr7, Btc, Zfp263, Chuk, Cox19, Mgat1, Ncapd2, Cacna2d1, Pecr, Btg2, Foxp4, Il7, Letm1, Eda, Rgs9bp, Il17rb,
Lca5, Kmt2a, Tas1r3, Ccnjl, Pou6f1, Gtf3a, Pla2g15, Trappc2, Nav2, Matn2, Ncf4, Stx7, Dnajc3, Cdon, Ccer1, Blvrb, Zranb3, Smim10l1, Fndc3b, Zfp688, Ube2v1, Zmat1, Mex3a, Hand1, Phox2a,
Gypc, Chd9, Pde7b, G3bp1, Fmnl3, Arhgef3, Zfp157, Sorcs3, Plscr1, Otx1, Ppt1, Ctu1, Raver2, Batf2, Pex6, Nadsyn1, Arg2, Cnot7, Elapor1, Adck1, Slc16a13, Lamtor3, Bin1, Hdac5, Adam23,
Zc3h12b, Trib3, Fhip1b, Cd276, Ago3, Dnase1l2, Ramp1, Rida, Flywch1, Cmpk2, Zmpste24, Id3, Nfasc, Tor1aip2, Zfp710, Piezo2, Lrrc47, H1f2, Gcnt4, Timm21, Ankrd42, Smarca4, Mettl3, Pdk3, Ptgis,
Zswim5, Zwilch, Krtap10-33, Mt1, S100a4, Pfkfb3, Bak1, Fpgt, Myh13, Zyg11b, Miox, Fem1c, Hmces, Ift122, Tab1, Spsb2, Eif2b2, Ddn, Irs3, Tubb2a, Isy1, Dram1, Unc5c, Tspan5, Mafg,
Tmem121, Madd, Kat6b, Eif2s2, Rfng, Tdp2, Gpr108, Ca7, Virma, Dap, Cops4, Tma16, Pigw, Unc5cl, Gmds, Aqp8, Sccpdh, Cox4i1, Syt1, Slc32a1, Pik3r4, Enox2, Irf8, Phf8, Myo15a,
Tmem198b, Mrto4, Rcsd1, Tmc6, Tmie, Lrrc56, Slc68a1, Kif13b, Adi1, Wdr38, Sgip1, Ehd3, Atf7, Btrc, Osbp2, Fbxo38, Pbp2, Hectd1, Tmsb4x, Rnf8, Ca4, Gatad2b, Aldh1b1, Rab7b, Calcoco1,
Med13, Cox20, Slc16a2, Btg3, Scpep1, Gulo, Naa11, Lyset, Tulp3, Jmy, Cdh3, Afdn, Cavin1, Trmt1, Sh3rf1, Drd5, Tbc1d22a, Epb41, Cyb561a3, Ctdsp1, Vac14, Tmem63a, Pink1, Aar2, Crebzf,
Slx1b, Nus1, Clcn2, Psmb5, Slc35a3, Slc25a11, Des, Snap23, Farsb, Zranb1, Nucb1, Ehbp1l1, Aasdhppt, 1810062G17Rik, Rnf4, Stat5a, Nt5dc3, Arhgap6, Cenatac, Zswim9, Gsn, Rap2c, Gid4, Pimreg, Cd55b,
Rbm24, Lrrc46, Lrp2, Wapl, Rnf103, Washc4, Paox, Ttc14, Abcc5, Slc25a45, Sqstm1, Map3k2, Gipc3, Atmin, Ubr4, Mtx1, Mamdc2, Gcat, Cdc73, Sp1, Aebp2, Coro1a, Rptor, Ank3, Pdcd2,
Ndrg1, Slc9a7, Por, Zfas1, Depdc5, A930004D18Rik, Syngap1, Tmem266, Ston2, Rictor, Pias3, Ano7, Fkbp4, Baz2b, Crb2, Adprh, Psme1, Ube2s, Porcn, Wnt2, Clmp, Mogat1, Aifm3, Dock2, Eddm3b,
Agrp, Zfp119b, Ccn1, Tmc8, Myorg, Blm, Pex5l, Htr5b, Tmprss3, Efna2, Dguok, Arhgef11, Shc1, Zbtb22, Nnmt, Gm28778, Lime1, Kif18a, Rhbg, Dcbld1, Fgd5, Mosmo, Zfp110, Cep152, Eva1b,
Hivep1, Slc27a4, Btbd1, Cthrc1, Lsm4, Nupr2, Eftud2, Dmac1, Selenom, Lrch4, Mrps14, Samhd1, Cog2, Cenpl, Cbx6, Gltpd2, L1cam, Reps1, Inca1, Snrpb2, Fbxo27, Ak1, Foxj3, Scap, Slc31a2,
Mtcl2, Lrriq3, Gnai1, Cldn11, Fbxo44, Vps35, Tgm1, Gclm, Coq3, Supt6, Zcwpw1, Ctps1, Trmt61a, Sms, Gldc, Prepl, Traf1, Pigf, Smyd1, Ceacam16, Tmed2, Zfp706, Lctl, Kcnmb4, Ropn1,
Mesd, Cebpg, Gm49342, Prss23, Nme9, Nsg2, Paxbp1, Parp12, Oasl2, Mtmr7, Hectd2, Slc23a2, Rpl6, Amer2, Lhfpl2, Nr4a3, L3mbtl2, Cav2, Barhl2, Chek2, Fmn1, Tfeb, C1ql2, Bcl6, Ankrd6,
Banp, Gm43738, Gpcpd1, Arl1, Cmc4, Limd1, Nkx6-2, Dio3, Slc9a1, Tnks2, Nkrf, Sema6d, Lin37, Shld2, Bmp6, Psd2, Exosc1, Rbm12, Emc10, Ccdc50, Nt5c3b, Ppp1cb, Mecr, Rpn2, Dhx34,
Mal2, Dclre1a, Cplx3, Emilin3, Aurka, Gxylt2, Zmynd8, Dnajb2, Zfp41, Diras2, Nipsnap1, Cdk5rap2, Cdkn1b, Stk39, Dip2a, Fev, Psmd4, Dlg3, Ptprk, Snx21, Tcp11, Cep295, Hint2, Ncam1, Nfkbid,
Cenpf, B3gnt8, Cyb5rl, Mylk2, Rps20, Fam3a, Shox2, Ttll5, Alg1, Ptp4a2, Obsl1, Vwa5b1, Atf3, Gm10160, Oser1, H3c1, Pgrmc2, Itsn2, Rbm17, Gsx2, Nudt8, Ppp1r26, Tut4, Frg2f1, Arhgef18,
Rsrp1, Clk1, Tsga10, Furin, Synrg, Cstad, Zc3h18, Pdxp, Zmiz2, Zfc3h1, Gm5475, Gdpgp1, Mfhas1, Efcab7, Gm10401, Dbnl, Atox1, Unc5d, Tirap, Dpep3, Wdr6, Adrb1, Neurl1a, Kctd6, Osbpl2,
Ing1, Mapkapk2, Tbx2, Ndufa6, Mmp25, Rflnb, Polr2d, Mdga1, Myo1e, Atp2a2, Hdhd3, Rasgrp3, Lrmda, Adh5, Nab2, Nudt22, Ankrd29, Acbd5, Arfgap3, Zfp184, Ttc7, Mbd3, Nfyb, Mmadhc, Nek2,
Gstp3, Eomes, Map1s, 2810408A11Rik, Acsl3, Slc25a39, Gfra4, Kcnk10, Mrrf, Med13l, Opcml, Eif2ak1, B4galt5, Capn15, Rhbdf1, Tenm4, Erlec1, Mettl2, Hes5, Kif2a, Snrnp27, Stard6, Nmbr, Ccdc92b, Got2,
Proz, Trpm5, Ddx43, Utp14b, Hoxa2, Cpne7, Zfp369, Tmem178, Dnajc11, Vwa3b, Atp5me, Lfng, Gpt, Cops7a, Lrp3, Mrpl58, Sipa1l3, Plpp7, Ess2, Amdhd1, Surf4, Zfp644, Coa4, Zfp708, Gm10406,
Gramd4, Cip2a, Ramp2, Fdx2, Ttc5, Cbx8, Septin1, Sycp2l, 1700020N01Rik, Prelid3a, Kcnip4, Eri2, Pea15a, Atp7a, Cenpi, Glyctk, Kcnj5, Mcm4, Sfrp2, Ints10, Gprc5c, Elac1, Msantd2, Kpna7, Kdm6b,
Traf4, Taz, Fam110b, Gsap, Det1, Arhgap12, Gpr85, Preb, Gm3411, Dmrta2, Mb, Cinp, Zdhhc4, Cpne8, Sgk1, Bscl2, B230307C23Rik, Snapc5, Ptchd1as, Tub, Fmn2, Ccdc28b, Psmd2, Bfsp1, Fzd8,
Zfp1003, Pacsin2, Actg2, Zfp566, Marchf5, Grk2, Brat1, Rnf7, Agfg2, Cbln4, Mrps25, Esyt1, 2810021J22Rik, Cartpt, Micos13, Trpm8, Plk2, Vps25, Atg101, Ogdh, Lrrc59, Ofd1, Ldb3, Zhx2, Gpr37l1,
Ube2t, Txndc15, Hbp1, Gas2l2, Myo5a, Ncstn, Nop56, Asphd2, Jmjd8, Rreb1, Eif3g, Cd81, Saxo6, Herpud2, Rac3, Orai3, N4bp1, Retreg1, Slc43a3, Unc119b, Smndc1, Ube2h, Zcrb1, Kcnk6, Kif3a,
Adamts3, St6galnac4, Heatr5a, Meak7, Vgll3, Spag1, Sec24b, Atp1a1, Klf10, Tdrd9, Foxn1, Ipo9, Cgnl1, Pgap2, Prkcsh, Sdccag8, Cox4i2, Mansc4, Hjurp, Stk38, Gm9925, Doc2g, Sv2b, Gm15217, Kank2,
Aldh3a2, Atg2a, AY074887, Mgat5b, Dnah10, Bcan, Sec23b, Pik3cd, Gnl1, Timm17b, Tnk2, Hoxd8, Ppwd1, Pcdhgb2, Rasd2, Negr1, Phax, Mcm3, Calcb, Cdkn1a, Orc4, Zfp386, Mrpl20, Vamp2, Nrcam,
Eif1ad, Psmg1, Gpatch1, Ahrr, Cage1, Oxr1, Jak1, Agpat4, Gm29609, Pcdhac1, Arfip1, Snf8, Crygf, Aarsd1, Steap3, Dok2, Pigo, B4galnt4, Tef, Zbtb37, Mia2, Apc2, Alkbh5, Atg7, Hoxa1,
Wdr62, Atg3, Pnmt, Ccdc66, Psmc2, Wdr54, Ctnnal1, Trappc1, Nalcn, Dlg1, Ddx21, Dnajb11, Pafah1b2, Stpg3, Nme1, Nova1, Mims2, Ibtk, Ece1, Mapda, Neurl3, Rbp4, Snap47, Rras, Nckap5l,
Taf5l, Tbc1d10c, Crybb3, Adam33, Aven, Mad2l1, Pou2f2, Dnajb12, Nfil3, Gfap, Ctsd, Slc47a2, Prok2, Thsd1, Procr, Meiosin, Entrep3, Piwil2, Upf1, Slc35e1, Il17b, Vps33a, Mark2, Nub1, Khk,
H2ac22, Cfap157, Gja4, Rubcn, Loxl3, Rims2, Gsg1l, Marchf9, Lpar2, Gpr107, Parm1, Morn2, Atp6v0a2, Nr4a2, Clcn3, Ptp4a3, Plekha2, Fgg, Samd11, Ahi1, Anapc11, Eef2kmt, Polb, Mief1, Pak3,
Nudt9, Cap2, Bzw1, Necab2, Pamr1, Atg13, Elmod1, Cetn2, Champ1, Slc25a13, Srsf9, Usp46, Ccr8, Mbtd1, Ap1s3, Creld2, Slc39a9, Hnrnpll, Krt12, Sptssa, Cela3b, Cenpk, Kctd13, Gnaz, Cep78,
Zc3h12d, Prph2, Dennd10, Atxn7l1, Chp1, Rapgef2, Vars1, Zfp174, Ints13, Iqce, Ripor2, Csnk1e, Cfap251, Icosl, S1pr2, Ubl7, Elovl2, Prm2, Ift46, Enah, Stk25, Cwc22, Nprl3, Ggcx, Sez6,
Efcc1, Cdkl1, Psmd1, Mfng, Rusc2, Tshz2, Cenpa, Cacna1e, Dlg5, Lrfn4, Dnah1, Ppfibp1, Cyhr1, Cnot11, Mtbp, Cpsf3, Otof, 9030624G23Rik, Atat1, Slc11a2, Gtpbp2, Alg2, Echdc1, Fkbp10, Dnah6,
Rbp7, Ap1ar, Siglecg, Coro2b, Fkbp3, Mad1l1, Rtkn2, Stbd1, Ndufb3, Cd79a, Hectd3, Dyrk4, Shisa2, Cobl, Hnrnpk, Vps13b, Bag1, Kif21b, Amigo1, Tmem209, Cacybp, Cd55, Patz1, Srp68, Pex11g,
Grin3a, Vgll2, Zfp385c, Akr7a5, Trabd2b, Lrrc42, Top2b, Bmp7, Stard10, Igf2bp2, Slc25a43, Samtor, Amotl2, Dhx32, Klhdc1, Kif15, Mypn, Hnrnph3, Micu1, Mettl23, Raet1e, Iglon5, Pex5, Bud31, Fbl,
Impa2, Trem3, Gtf2h4, Tmem184a, Trim37, H2ac13, Cdc42bpg, Esrra, Wdr33, Naa16, Herc3, Pde1b, Atp6v1a, Kcnn4, Rcor2, Acsl4, Sars1, Dalrd3, Nol8, Epha7, Nme6, Camk2n2, Polr2f, Serpine2, Spast,
Tgfbrap1, Zfp518b, Pck2, Cgrrf1, Raf1, Pigp, Phlpp2, Ss18l2, Ppm1g, Midn, Mast2, Lrp5, Rcc1l, Cfap57, Bhlhe41, Ophn1, Vps72, Pja2, Rgs2, Tbpl1

Transcription factor: Dppa4 (developmental pluripotency associated 4)
